Ischemic Stroke
Homo sapiens, Comparative Toxicogenomics Database

Identifier: MESH:D000083242

Marker or mechanism genes (6):
- ALOX5AP (arachidonate 5-lipoxygenase activating protein): OMIM 601367
- F2 (coagulation factor II, thrombin): OMIM 601367
- F5 (coagulation factor V): OMIM 601367
- LPA (lipoprotein(a)): PMID 17845920
- VDR (vitamin D receptor): PMID 25498546
- ZFHX3 (zinc finger homeobox 3): PMID 19597491

Therapeutic target genes (2):
- PLAU (plasminogen activator, urokinase): PMID 15502123
- PLAT (plasminogen activator, tissue type): PMID 12865603, 15502123, 19473668, 19907167
